# IKZF5 (IKAROS family zinc finger 5) (part 4 of 4)

Organism: Homo sapiens
Source: GTRD 20.06
Method: at least one ChIP-seq meta-cluster of the factor in the promoter, -1000 to +100 bp from the transcription start site

Bound genes, continued:
RNF14, RNF141, RNF144B, RNF145, RNF146, RNF149, RNF166, RNF168, RNF169, RNF170, RNF185, RNF187, RNF19A, RNF19B, RNF208, RNF213-AS1, RNF215, RNF216, RNF220, RNF24, RNF26, RNF34, RNF38, RNF4, RNF41,
RNF43, RNF5, RNF6, RNF7, RNF8, RNFT2, RNMT, RNPC3, RNPC3-DT, RNPS1, RNU1-1, RNU1-38P, RNU1-6P, RNU11, RNU12, RNU2-17P, RNU2-2, RNU4-1, RNU4-2, RNU4ATAC, RNU5A-1, RNU5B-1, RNU5E-1, RNU5E-4P, RNU5F-1,
RNU6-1299P, RNU6-1309P, RNU6-2, RNU6-323P, RNU6-433P, RNU6-559P, RNU6-563P, RNU6-599P, RNU6-645P, RNU6-7, RNU6-728P, RNU6-8, RNU6-883P, RNU6-92P, RNU6ATAC, RNU7-27P, RNU7-70P, RNVU1-14, RNVU1-15, RNVU1-19, RNVU1-2, RNVU1-26, RNVU1-28, RNVU1-2A, RNVU1-3,
RNVU1-31, RNVU1-6, RNVU1-7, RNY3, RNY4, RNY4P10, RO60, ROBO3, ROCK1P1, ROCK2, ROGDI, ROM1, ROMO1, RORA, RORA-AS1, RP2, RP9, RPA2, RPA3, RPAP2, RPE, RPF2, RPGR, RPGRIP1L, RPH3A,
RPH3AL, RPL10, RPL10A, RPL11, RPL12, RPL13, RPL13A, RPL13P5, RPL14, RPL15, RPL17, RPL17-C18orf32, RPL18, RPL18P11, RPL19, RPL21, RPL21P43, RPL22, RPL22L1, RPL22P19, RPL23, RPL23AP21, RPL23AP82, RPL23AP85, RPL24,
RPL26, RPL26L1, RPL26L1-AS1, RPL27, RPL27A, RPL27P4, RPL28, RPL29, RPL3, RPL31, RPL32, RPL32P27, RPL34, RPL34-DT, RPL35AP17, RPL36, RPL36A, RPL36A-HNRNPH2, RPL37, RPL38, RPL39, RPL4, RPL41, RPL4P6, RPL6,
RPL7, RPL7A, RPL7L1, RPL7P44, RPL8, RPL9, RPL9P14, RPLP0, RPN1, RPP14, RPP21, RPP30, RPP40, RPPH1, RPRD1A, RPRD1B, RPRM, RPS10, RPS10-NUDT3, RPS11, RPS12, RPS13, RPS14, RPS15, RPS15A,
RPS16, RPS17, RPS18, RPS19BP1, RPS2, RPS20, RPS20P29, RPS21, RPS21-DT, RPS23, RPS24, RPS25, RPS27, RPS27A, RPS28, RPS29, RPS2P46, RPS3, RPS3A, RPS4X, RPS4XP16, RPS6, RPS6KA4, RPS6KC1, RPS7,
RPS9, RPSA, RPSAP31, RPSAP54, RPTOR, RPUSD3, RPUSD4, RRAGA, RRAGC, RRAGC-DT, RRAS, RRBP1, RREB1, RRM1, RRM2B, RRN3, RRP12, RRP15, RRP7A, RRP8, RRP9, RRS1-DT, RSBN1, RSF1, RSL1D1,
RSPH1, RSPH1-DT, RSPH14, RSPH3, RSPRY1, RSRC1, RSRC2, RSRP1, RTBDN, RTCA, RTEL1, RTF1, RTF2, RTKN, RTKN2, RTN4, RTN4IP1, RTN4RL1, RTRAF, RTTN, RUFY1, RUNDC3A, RUSC1, RUSF1, RUSF1-DT,
RUVBL1, RWDD1, RWDD2B, RWDD3, RWDD3-DT, RWDD4, RXFP3, RXRB, RYK, S100A10, S100A11, S100A2, S100P, S100PBP, S1PR4, SAAL1, SAC3D1, SACK1D, SACK1G, SACK1H, SACM1L, SAFB2, SAMD3, SAMD4B, SAMM50,
SAMTOR, SANBR, SAP130, SAP18, SAP30, SAP30-DT, SAP30BP, SAPCD2, SAR1B, SARAF, SARDH, SARS2, SART1, SASS6, SAT1, SAT1-DT, SAT2, SATB2, SAV1, SAXO1, SAXO2, SAXO3, SAXO4, SAXO6, SBDS,
SBDSP1, SBF2, SBK2, SBNO1, SBNO1-AS1, SBNO2, SC5D, SCAF11, SCAF4, SCAF8, SCAI, SCAMP1-AS1, SCAMP4, SCAMP5, SCAND1, SCAND3, SCAND3-AS1, SCAP, SCAPER, SCARB1, SCARNA16, SCARNA18B, SCARNA2, SCAT1, SCFD2,
SCG2, SCG3, SCGN, SCIRT, SCLT1, SCLY, SCMH1-DT, SCML1, SCN1B, SCN4A, SCN4B, SCN9A, SCNN1A, SCNN1D, SCO1, SCP2, SCRIB, SCRN2, SCRN3, SCRT1, SCTR-AS1, SCYL1, SCYL3, SDAD1, SDC1,
SDC2, SDC4, SDCBP, SDCBP2, SDCCAG8, SDE2, SDF2, SDF4, SDHA, SDHAF2, SDHAF3, SDHAP2, SDHAP3, SDHAP4, SDHB, SDHC, SDHD, SDK1, SDK2, SDR39U1, SEC11C, SEC13, SEC14L1, SEC14L2, SEC16A,
SEC1P, SEC22B, SEC22C, SEC23A, SEC23IP, SEC24A, SEC24C, SEC31A, SEC61A1, SEC61A2, SEC62, SEC63, SECISBP2, SECISBP2L, SEH1L, SELENBP1, SELENOF, SELENOH, SELENOK, SELENOOLP, SELENOP, SEM1, SEMA3B, SEMA3G, SEMA4B,
SEMA4C, SEMA4G, SEMA6A, SEMA7A, SENP2, SENP3, SENP5, SEPSECS, SEPTIN1, SEPTIN10, SEPTIN11, SEPTIN5, SEPTIN7, SEPTIN7-DT, SEPTIN7P13, SEPTIN7P2, SEPTIN8, SEPTIN9, SERBP1, SERGEF, SERINC2, SERINC4, SERINC5, SERPINA1, SERPINA10,
SERPINA11, SERPINA5, SERPINA6, SERPINB1, SERPINB8, SERPINE1, SERPINE2, SERPINF1, SERPINF2, SERPINH1, SERPINI1, SERTAD1, SERTAD3, SERTAD3-AS1, SESN1, SESTD1, SETBP1, SETBP1-DT, SETD2, SETD3, SETD5, SETD6, SETDB1, SETMAR, SETX,
SEZ6, SF1, SF3A3, SF3B2, SF3B3, SF3B5, SF3B6, SFI1, SFMBT1, SFPQ, SFR1, SFRP4, SFSWAP, SFT2D3, SFXN1, SFXN3, SFXN5, SGCE, SGF29, SGK1, SGK2, SGK3, SGO2, SGPP1, SGSH,
SGSM3, SGTA, SGTB, SH2B1, SH2B3, SH2D4A, SH2D6, SH2D7, SH3BGR, SH3BGRL3, SH3BP1, SH3BP4, SH3BP5L, SH3D19, SH3GL1, SH3GLB2, SH3KBP1, SH3PXD2A, SH3RF2, SH3TC1, SH3TC2, SH3TC2-DT, SH3YL1, SHANK2, SHARPIN,
SHB, SHBG, SHC2, SHCBP1, SHF, SHH, SHISA5, SHLD2, SHLD3, SHPRH, SHROOM1, SIAE, SIAH1, SIAH2, SIDT2, SIK2, SIKE1, SIL1, SIN3A, SINHCAF, SIPA1L1, SIPA1L3, SIRAL1, SIRAL2, SIRT1,
SIRT2, SIRT4, SIRT6, SIX1, SIX5, SKA1, SKAP2, SKI, SKIC3, SKIL, SKOR1-AS1, SKP1, SKP2, SLBP, SLC12A1, SLC12A2, SLC12A2-DT, SLC12A4, SLC12A5, SLC12A5-AS1, SLC12A7, SLC13A3, SLC13A5, SLC14A2, SLC16A13,
SLC16A3, SLC16A5, SLC16A6, SLC17A2, SLC17A5, SLC17A6, SLC17A9, SLC18B1, SLC19A1, SLC1A5, SLC20A2, SLC22A11, SLC22A23, SLC22A4, SLC23A1, SLC23A2, SLC24A1, SLC25A1, SLC25A10, SLC25A12, SLC25A14, SLC25A16, SLC25A19, SLC25A22, SLC25A23,
SLC25A25, SLC25A26, SLC25A28, SLC25A3, SLC25A32, SLC25A33, SLC25A35, SLC25A36, SLC25A37, SLC25A39, SLC25A4, SLC25A40, SLC25A42, SLC25A44, SLC25A45, SLC25A51, SLC25A53, SLC26A11, SLC26A2, SLC27A1, SLC27A2, SLC27A3, SLC27A5, SLC28A1, SLC29A1,
SLC2A1, SLC2A1-DT, SLC2A4, SLC2A4RG, SLC2A9, SLC2A9-AS1, SLC30A1, SLC30A10, SLC30A4, SLC30A5, SLC30A7, SLC31A1, SLC31A2, SLC33A1, SLC33A2, SLC34A1, SLC35A1, SLC35A3, SLC35A5, SLC35B1, SLC35B2, SLC35B3, SLC35D1, SLC35D2, SLC35D4,
SLC35E1, SLC35E2B, SLC35F2, SLC35F5, SLC35F6, SLC35G6, SLC35H1, SLC36A1, SLC37A3, SLC37A4, SLC38A10, SLC38A12, SLC38A2, SLC38A3, SLC38A4, SLC38A4-AS1, SLC38A6, SLC38A7, SLC38A9, SLC39A1, SLC39A11, SLC39A13, SLC39A14, SLC39A3, SLC39A4,
SLC39A6, SLC39A9, SLC3A2, SLC41A2, SLC41A3, SLC41A3-AS1, SLC44A1, SLC44A4, SLC45A4, SLC46A1, SLC48A1, SLC49A4, SLC4A11, SLC4A1AP, SLC4A2, SLC51A, SLC51B, SLC5A3, SLC5A9, SLC60A2, SLC60A2-DT, SLC66A1, SLC66A3, SLC67A2, SLC68A1,
SLC6A12, SLC6A4, SLC6A6, SLC6A8, SLC71A1, SLC71A3P, SLC75A1, SLC7A11, SLC7A5, SLC7A6, SLC7A6OS, SLC7A7, SLC7A9, SLC8A2, SLC9A1, SLC9A3-OT1, SLC9A5, SLC9A7, SLC9A8, SLC9B1, SLCO2B1, SLCO4A1, SLCO4A1-AS1, SLF1, SLIRP,
SLK, SLMAP, SLTM, SLU7, SLX9, SMAD2, SMAD3, SMAD3-AS1, SMAD4, SMAD5, SMAD6, SMAD7, SMAGP, SMAP1, SMARCA1, SMARCA2, SMARCA4, SMARCAD1, SMARCAD1-DT, SMARCC2, SMARCD1, SMARCD2, SMC2, SMC3, SMCHD1,
SMCO4, SMDT1, SMG1, SMG1P1, SMG1P3, SMG1P5, SMG5, SMG6, SMG7, SMG7-AS1, SMG8, SMIM1, SMIM12, SMIM13, SMIM14, SMIM14-DT, SMIM15, SMIM19, SMIM20, SMIM26, SMIM29, SMIM30, SMIM35, SMIM45, SMIM5,
SMLR1, SMO, SMOX, SMPD3, SMPD4, SMPD4BP, SMS, SMTN, SMU1, SMUG1, SMURF1, SMURF2, SMYD5, SNAI1, SNAP23, SNAP25-AS1, SNAP29, SNAP47, SNAPC1, SNAPC3, SNAPC5, SNAPIN, SNF8, SNHG1, SNHG10,
SNHG11, SNHG12, SNHG17, SNHG20, SNHG21, SNHG25, SNHG31, SNHG33, SNHG5, SNHG7, SNHG8, SNIP1, SNORA13, SNORA16A, SNORA21, SNORA24, SNORA26, SNORA3A, SNORA48, SNORA50C, SNORA74C-1, SNORA78, SNORA7A, SNORC, SNORD101,
SNORD104, SNORD118, SNORD12C, SNORD13, SNORD13P3, SNORD15A, SNORD2, SNORD25, SNORD26, SNORD32A, SNORD33, SNORD34, SNORD43, SNORD45C, SNORD54, SNORD58B, SNORD84, SNORD95, SNRNP27, SNRNP40, SNRPA, SNRPA1, SNRPA1-DT, SNRPB2, SNRPC,
SNRPD1, SNRPD2, SNRPD3, SNRPE, SNRPF, SNRPF-DT, SNRPG, SNTA1, SNTB2, SNTG1, SNU13, SNUPN, SNW1, SNX1, SNX10, SNX10-AS1, SNX11, SNX12, SNX13, SNX14, SNX15, SNX17, SNX18, SNX19, SNX22,
SNX24, SNX25, SNX29, SNX3, SNX30, SNX30-DT, SNX4, SNX7, SNX9, SOCS2, SOCS3, SOCS3-DT, SOCS4, SOCS5, SOCS6, SOCS7, SOD1, SOD2, SORBS1, SORBS3, SORD2P, SORL1-AS1, SORT1, SOS1, SOS2,
SOWAHC, SOX12, SOX13, SOX18, SOX2-OT, SOX6, SOX9-AS1, SP100, SP110, SP140L, SP3, SP4, SP5, SP7, SPA17, SPACA5, SPACA9, SPAG1, SPAG16, SPAG4, SPAG5, SPAG8, SPART, SPAST, SPATA1,
SPATA13, SPATA17, SPATA2, SPATA20, SPATA33, SPATA4, SPATA41, SPATA7, SPATS2, SPATS2L, SPC25, SPCS1, SPDL1, SPDYC, SPECC1, SPECC1L, SPECC1L-ADORA2A, SPEF1, SPEF2, SPEG, SPEN, SPG11, SPHK1, SPHK2, SPICE1,
SPIDR, SPIN1, SPIN2B, SPIN3, SPIN4, SPINT2, SPIRE2, SPNS1, SPOCD1, SPOCK2, SPON2, SPOP, SPOPL, SPOUT1, SPPL2A, SPPL2B, SPPL3, SPRED1, SPRED2, SPRING1, SPRY1, SPRY2, SPRY4, SPRYD4, SPRYD7,
SPTB, SPTBN1, SPTBN4, SPTLC1, SPTLC2, SPTY2D1, SPX, SQLE, SQLE-DT, SQOR, SQSTM1, SRA1, SRARP, SRBD1, SRCAP, SRCIN1, SRD5A3, SRD5A3-AS1, SREBF1, SREBF2, SREK1, SRF, SRFBP1, SRGAP1, SRGAP3,
SRI, SRP19, SRP54, SRP68, SRP72, SRP72P2, SRP9, SRPK1, SRPRA, SRR, SRRM3, SRRM5, SRRT, SRSF1, SRSF10, SRSF11, SRSF2, SRSF3, SRSF5, SRSF6, SRSF9, SRXN1, SS18, SS18L1, SSBP1,
SSBP3, SSBP4, SSH2, SSH3, SSR2, SSR4P1, SSRP1, SSTR5, SSTR5-AS1, SSU72, SSU72-AS1, SSUH2, ST13, ST3GAL3, ST3GAL5, ST3GAL6, ST6GAL1, ST6GALNAC2, ST6GALNAC6, ST7L, STAB1, STAG1, STAG1-DT, STAG2, STAG3L3,
STAG3L5P, STAM2, STAMBP, STAP2, STAR, STARD10, STARD3, STARD3NL, STARD4, STARD6, STARD7, STARD9, STAT1, STAT2, STAT3, STAT4, STAT4-AS1, STAT5A, STAT5B, STAU1, STAU2, STC2, STEAP1, STEAP2, STEAP2-AS1,
STEEP1, STIL, STIM1, STIM1-AS1, STIM2, STIM2-AS1, STIP1, STK10, STK16, STK17A, STK17B, STK25, STK26, STK3, STK32C, STK33, STK38, STK4, STK4-DT, STKLD1, STMN1, STMN3, STMP1, STN1, STOM,
STOML2, STON2, STPG1, STRADA, STRADB, STRIP1, STRIP2, STRN3, STRN4, STUB1, STUB1-DT, STX10, STX12, STX16, STX16-NPEPL1, STX18, STX18-AS1, STX3, STX5, STX5-DT, STX6, STX7, STX8, STXBP1, STXBP3,
STXBP4, STXBP5, STXBP5-AS1, STXBP6, STYX, STYXL1, SUB1, SUCLG2, SUCLG2-DT, SUCO, SUDS3, SUGCT, SUGP1, SUGP2, SUGT1, SUGT1-DT, SUGT1P1, SULF2, SULT2A1, SULT6B1, SUMF2, SUMO1, SUMO2, SUN2, SUN3,
SUPT16H, SUPT20H, SUPT3H, SUPT4H1, SUPT5H, SUPT6H, SUPT7L, SURF1, SURF2, SUSD2, SUSD6, SUV39H1, SUV39H2, SUZ12, SVBP, SVIL, SVIL-AS1, SVIP, SVOP, SYBU, SYCE3, SYDE2, SYF2, SYMPK, SYN1,
SYNCRIP, SYNE1, SYNGR2, SYNGR4, SYNJ1, SYNJ2BP, SYNJ2BP-COX16, SYNM, SYNRG, SYP, SYS1, SYS1-DBNDD2, SYT1, SYT11, SYT14, SYT17, SYT4, SYT7, SYT8, SYTL1, SYTL2, SZRD1, SZT2, TAB1, TAB2,
TAB3, TACC3, TACO1, TACR1-AS1, TADA1, TADA3, TAF1, TAF11, TAF13, TAF15, TAF1B, TAF1C, TAF2, TAF3, TAF4, TAF5, TAF6, TAF6L, TAF9B, TAFA2, TAFA5, TAFAZZIN, TAGLN2, TAMM41, TANC1,
TANGO2, TANK, TAOK1, TAOK2, TAOK3, TAP2, TAPBPL, TARDBP, TARS1, TARS2, TARS3, TAS1R1, TAS1R3, TASOR2, TASP1, TAT-AS1, TATDN1, TATDN3, TBC1D10A, TBC1D10B, TBC1D12, TBC1D13, TBC1D15, TBC1D16, TBC1D19,
TBC1D2, TBC1D20, TBC1D22A, TBC1D22B, TBC1D23, TBC1D2B, TBC1D32, TBC1D4, TBC1D5, TBC1D8, TBC1D8-AS1, TBC1D9, TBC1D9B, TBCA, TBCB, TBCC, TBCCD1, TBCD, TBCEL, TBCK, TBK1, TBL1X, TBL1XR1, TBL2, TBL3,
TBP, TBPL1, TBX15, TBX3, TBX6, TCAF1, TCAM1P, TCEA1, TCEA2, TCEANC, TCERG1, TCF12, TCF25, TCF3, TCFL5, TCHP, TCIM, TCIRG1, TCP1, TCTA, TCTN1, TCTN3, TDG, TDP1, TDP2,
TDRD7, TDRP, TEAD2, TEAD3, TEAD4, TEC, TECPR2, TEDC1, TEF, TEFM, TELO2, TENM3, TENT4A, TENT4B, TEP1, TERF2, TERLR1, TESC, TESK1, TET1, TET3, TEX14, TEX14BP, TEX2, TEX261,
TEX264, TF, TFAM, TFAP4, TFB2M, TFE3, TFEB, TFF1, TFF3, TFG, TFIP11, TFIP11-DT, TFPI, TFR2, TFRC, TGDS, TGFB1, TGFBI, TGFBR2, TGFBR3, TGFBRAP1, TGIF1, TGIF2, TGIF2-RAB5IF, TGILR,
TGM2, TGOLN2, THADA, THAP1, THAP11, THAP12, THAP4, THAP5, THAP6, THAP7, THAP7-AS1, THAP9, THAP9-AS1, THBS1, THBS4, THEM4, THG1L, THNSL1, THOC1, THOC5, THOC7, THPO, THTPA, THUMPD1, THUMPD2,
THUMPD3, THUMPD3-AS1, THYN1, TIA1, TIGAR, TIGD1, TIGD2, TIGD4, TIGD6, TIMM10, TIMM10B, TIMM17B, TIMM21, TIMM22, TIMM23, TIMM29, TIMM44, TIMM50, TIMM8B, TIMM9, TIMP2, TIMP3, TINAGL1, TINF2, TIPARP,
TIPIN, TJAP1, TJP2, TJP3, TK1, TK2, TKFC, TKT, TLCD1, TLCD3B, TLE1, TLE1-DT, TLE3, TLE6, TLK2, TLL2, TLN1, TM2D1, TM2D3, TM4SF1, TM4SF1-AS1, TM7SF2, TM7SF3, TM9SF2, TM9SF3,
TM9SF4, TMA16, TMBIM1, TMBIM4, TMBIM6, TMC4, TMC5-AS1, TMC6, TMC7, TMC8, TMCC1, TMCC1-DT, TMCC2, TMCO1, TMED10, TMED2, TMED5, TMED6, TMED9, TMEM101, TMEM102, TMEM106A, TMEM106B, TMEM106C, TMEM108,
TMEM116, TMEM121, TMEM123, TMEM123-DT, TMEM126A, TMEM126B, TMEM127, TMEM128, TMEM129, TMEM131, TMEM131L, TMEM132A, TMEM134, TMEM135, TMEM139, TMEM143, TMEM144, TMEM145, TMEM147, TMEM147-AS1, TMEM14A, TMEM14B, TMEM14B-DT, TMEM14C, TMEM150B,
TMEM161A, TMEM161B, TMEM161B-DT, TMEM165, TMEM167A, TMEM167B, TMEM169, TMEM175, TMEM177, TMEM178B, TMEM179, TMEM179B, TMEM18, TMEM18-DT, TMEM181, TMEM182, TMEM183A, TMEM184A, TMEM191C, TMEM192, TMEM198B, TMEM200A, TMEM201, TMEM203, TMEM208,
TMEM209, TMEM214, TMEM217, TMEM219, TMEM220, TMEM220-AS1, TMEM222, TMEM230, TMEM234, TMEM242, TMEM243, TMEM245, TMEM248, TMEM250, TMEM254, TMEM255A, TMEM259, TMEM260, TMEM263, TMEM266, TMEM267, TMEM268, TMEM33, TMEM37, TMEM39A,
TMEM41A, TMEM42, TMEM43, TMEM45A, TMEM50A, TMEM50B, TMEM51, TMEM52, TMEM60, TMEM62, TMEM63A, TMEM63B, TMEM64, TMEM65, TMEM69, TMEM70, TMEM79, TMEM82, TMEM86A, TMEM86B, TMEM91, TMF1, TMOD3, TMPO-AS1, TMPOP2,
TMPRSS6, TMSB10, TMT1B, TMTC2, TMTC3, TMTC4, TMX2, TMX2-CTNND1, TMX3, TMX4, TNFAIP1, TNFAIP2, TNFAIP3, TNFRSF10C, TNFRSF10D, TNFRSF14, TNFRSF21, TNFRSF25, TNFSF13, TNFSF4, TNIP2, TNK2, TNKS2, TNKS2-DT, TNNT2,
TNPO1, TNPO2, TNPO3, TNRC6A, TNS1, TNS2, TNS3, TOB1, TOB1-AS1, TOB2, TOE1, TOGARAM1, TOM1L2, TOMM20, TOMM22, TOMM34, TOMM40, TOMM5, TOMM6, TOMM70, TONSL, TOP1, TOP1MT, TOP2B, TOP3B,
TOP6BL, TOPBP1, TOPORS, TOR1A, TOR1AIP1, TOR1AIP2, TOR1B, TOR2A, TOX3, TOX4, TP53, TP53BP1, TP53BP2, TP53I13, TP53I3, TP53TG1, TPCN2, TPD52, TPD52L1, TPD52L2, TPGS1, TPH2, TPI1P2, TPK1, TPM1,
TPM3, TPM4, TPP1, TPPP, TPPP3, TPRA1, TPRG1L, TPRKB, TPRN, TPST1, TPT1, TRA2A, TRA2B, TRABD2B, TRADD, TRAF2, TRAF6, TRAIP, TRAK2, TRAM1, TRAP1, TRAPPC10, TRAPPC11, TRAPPC12, TRAPPC13,
TRAPPC14, TRAPPC2, TRAPPC2L, TRAPPC4, TRAPPC6B, TRAPPC8, TRAPPC9, TRCR1, TRDMT1, TRGV1, TRGV7, TRIAP1, TRIB1, TRIB2, TRIB3, TRIM11, TRIM13, TRIM15, TRIM23, TRIM24, TRIM25, TRIM26, TRIM27, TRIM28, TRIM32,
TRIM33, TRIM35, TRIM38, TRIM39, TRIM4, TRIM41, TRIM44, TRIM47, TRIM50, TRIM52, TRIM65, TRIM67, TRIP10, TRIP11, TRIP13, TRIP4, TRIQK, TRIR, TRIT1, TRMT10A, TRMT10B, TRMT10C, TRMT11, TRMT112, TRMT13,
TRMT2A, TRMT44, TRMT6, TRMT61A, TRMT61B, TRMU, TRNAU1AP, TRNP1, TROAP, TRPC1, TRPC4AP, TRPC7, TRPM4, TRPV2, TRPV3, TRUB1, TRUB2, TSC1, TSC2, TSC22D1, TSC22D2, TSEN15, TSEN2, TSEN34, TSEN54,
TSFM, TSG101, TSGA10, TSHR, TSHZ1, TSKU, TSKU-AS1, TSLIG1, TSLIG3C, TSN, TSNARE1, TSNAX, TSNAX-DISC1, TSNAX-DT, TSNAXIP1, TSPAN10, TSPAN3, TSPAN4, TSPAN9, TSPEAR-AS1, TSPYL1, TSR1, TSR2, TSR3, TSSK3,
TSSK6, TST, TTBK2, TTC1, TTC12, TTC12-DT, TTC13, TTC14, TTC14-DT, TTC17, TTC19, TTC21B, TTC23, TTC23L, TTC23L-AS1, TTC27, TTC28, TTC28-AS1, TTC3, TTC31, TTC32, TTC33, TTC39C, TTC4, TTC41P,
TTC5, TTC7A, TTC8, TTC9C, TTI1, TTI2, TTL, TTLL1, TTLL11, TTLL12, TTLL13, TTLL4, TTLL9, TTR, TTYH1, TUBA1B, TUBA3FP, TUBA4A, TUBB2A, TUBB2B, TUBB3, TUBB4B, TUBB8P1, TUBG1, TUBGCP3,
TUBGCP5, TUBGCP6, TUFM, TULP3, TUT1, TUT4, TUT7, TVP23B, TVP23C, TVP23C-CDRT4, TWF1, TWNK, TWSG1, TWSG1-DT, TXLNA, TXNDC11, TXNDC12, TXNDC15, TXNDC16, TXNDC5, TXNDC9, TXNIP, TXNL1, TXNL4A, TXNL4B,
TXNRD1, TXNRD2, TYK2, TYMP, TYMS, TYRO3, TYSND1, TYW1, TYW1B, TYW2, TYW3, TYW5, TZMP1, U2AF2, U2SURP, U2SURP-AS1, U47924.2, U8, UAP1, UBA1, UBA2, UBA3, UBA5, UBA52, UBALD1,
UBALD2, UBAP2, UBAP2L, UBASH3B, UBB, UBC, UBE2A, UBE2B, UBE2D1, UBE2D3, UBE2E1, UBE2E3, UBE2F, UBE2F-SCLY, UBE2G1, UBE2G2, UBE2I, UBE2I-AS1, UBE2K, UBE2L3, UBE2Q1, UBE2R2, UBE2S, UBE2V1, UBE2V1P4,
UBE2V2, UBE2Z, UBE3A, UBE3C, UBE3D, UBE4A, UBE4B, UBFD1, UBIAD1, UBL3, UBL5, UBL7, UBL7-DT, UBOX5, UBQLN4, UBR1, UBR2, UBR3, UBR4, UBR5, UBTD1, UBTF, UBXN2A, UBXN2B, UBXN6,
UCHL3, UCHL5, UCK1, UCKL1, UCP2, UEVLD, UFD1, UFD1-AS1, UFM1, UFSP1, UGCG, UGDH, UGDH-AS1, UGGT1, UGGT2, UGP2, UGT2A3, UHMK1, UHRF1, UICLM, UIMC1, ULK1, ULK4, UMAD1, UMPS,
UNC119, UNC13A, UNC13B, UNC13D, UNC45A, UNC50, UNC79, UNC80, UNC93B1, UNG, UPF1, UPF2, UPF3B, UPP2, UQCC1, UQCC2, UQCC3, UQCC4, UQCC6, UQCR10, UQCRB, UQCRC1, UQCRFS1-DT, UQCRQ, URI1,
UROD, USB1, USE1, USF2, USH1G, USHBP1, USP10, USP14, USP15, USP19, USP2, USP2-AS1, USP22, USP24, USP25, USP28, USP3, USP3-AS1, USP30, USP31, USP33, USP34, USP34-DT, USP36, USP38,
USP38-DT, USP39, USP4, USP40, USP43, USP47, USP53, USP54, USP6NL, USP7, USPL1, UTP11, UTP14A, UTP18, UTP20, UTP23, UTP3, UTP4, UTP6, UTS2B, UVRAG, UVSSA, UXS1, VAC14, VAMP3,
VAMP7, VAMP8, VAPA, VARS1, VARS2, VASP, VAX2, VCF1, VCL, VCPKMT, VDAC3, VEGFA, VEZF1, VGF, VGLL4, VHL, VILL, VIPAS39, VIRMA, VIRMA-DT, VKORC1, VMA12, VMP1, VNN3P, VOPP1,
VPS11, VPS13A, VPS13B, VPS13B-DT, VPS13D, VPS16, VPS18, VPS25, VPS26A, VPS26B, VPS26C, VPS28, VPS29, VPS33A, VPS33B, VPS33B-DT, VPS35, VPS36, VPS37A, VPS37D, VPS39, VPS4A, VPS4B, VPS51, VPS52,
VPS53, VPS72, VPS8, VRK1, VRK2, VRK3, VRTN, VSIG10, VSIR, VSNL1, VTA1, VTI1A, VTI1B, VTN, VTRNA1-1, VTRNA1-2, VTRNA1-3, VWA5A, VWA7, VWA8-AS1, VWC2L, WAC, WARS1, WASH2P, WASHC2A,
WASHC2C, WASHC2FP, WASHC4, WASHC5, WBP11, WDCP, WDFY1, WDFY2, WDHD1, WDR1, WDR11, WDR11-DT, WDR12, WDR13, WDR18, WDR20, WDR24, WDR25, WDR26, WDR27, WDR31, WDR35, WDR35-DT, WDR36, WDR37,
WDR41, WDR45, WDR45B, WDR53, WDR54, WDR55, WDR5B, WDR5B-DT, WDR6, WDR70, WDR73, WDR74, WDR75, WDR89, WDR90, WEE1, WEE2-AS1, WFDC2, WFDC3, WHAMM, WHR1, WIPF2, WIPI1, WIPI2, WIZ,
WNK4, WNT1, WNT2B, WRAP53, WRNIP1, WSB2, WSCD1, WTAP, WTIP, WWC1, WWC2, WWOX, WWP2, WWTR1, WWTR1-AS1, XAB2, XBP1, XKR4-AS1, XKR9, XNDC1N, XPNPEP1, XPNPEP3, XPO1, XPO5, XPO6,
XPO7, XPOT, XPOTP1, XPR1, XRCC2, XRCC4, XRCC5, XRN1, XTBD1, XXYLT1, XYLB, YAE1, YAE1-DT, YAF2, YAP1, YAP1-DT, YARS1, YARS2, YBEY, YBX1, YBX3, YIPF2, YIPF3, YIPF4, YIPF5,
YIPF6, YIPF7, YJU2, YJU2B, YKT6, YLPM1, YME1L1, YOD1, YPEL1, YPEL2, YPEL3, YPEL3-DT, YPEL5, YRDC, YTHDC1, YTHDC2, YTHDF1, YTHDF2, YWHAB, YWHAE, YWHAG, YWHAH, YWHAQ, YWHAZ, YY1,
YY1AP1, Y_RNA, Z82244.2, Z93241.1, Z93930.2, Z93930.3, Z97653.1, Z98752.4, ZAP70, ZAR1L, ZBBX, ZBED6, ZBED8L, ZBTB1, ZBTB10, ZBTB12, ZBTB14, ZBTB17, ZBTB18, ZBTB20, ZBTB22, ZBTB24, ZBTB25, ZBTB34, ZBTB35,
ZBTB38, ZBTB4, ZBTB40, ZBTB41, ZBTB42, ZBTB45, ZBTB49, ZBTB5, ZBTB6, ZBTB7A, ZBTB7B, ZBTB9, ZC2HC1A, ZC2HC1C, ZC3H10, ZC3H11A, ZC3H12A, ZC3H12C, ZC3H12D, ZC3H13, ZC3H14, ZC3H15, ZC3H18, ZC3H3, ZC3H4,
ZC3H6, ZC3H7A, ZC3H7B, ZC3HAV1L, ZC3HC1, ZC4H2, ZCCHC10, ZCCHC17, ZCCHC2, ZCCHC24, ZCCHC4, ZCCHC8, ZCCHC9, ZCWPW1, ZCWPW2, ZDHHC1, ZDHHC11, ZDHHC14, ZDHHC18, ZDHHC2, ZDHHC3, ZDHHC4, ZDHHC6, ZDHHC7, ZDHHC8,
ZDHHC8BP, ZDHHC9, ZER1, ZFAND1, ZFAND2A, ZFAND2B, ZFAND4, ZFAND6, ZFAS1, ZFHX2, ZFHX3, ZFP1, ZFP14, ZFP30, ZFP36, ZFP36L1, ZFP36L2, ZFP37, ZFP64, ZFP69, ZFP69B, ZFP90, ZFPL1, ZFR, ZFYVE1,
ZFYVE16, ZFYVE27, ZFYVE28, ZGPAT, ZHX2, ZHX3, ZIM2, ZKSCAN1, ZKSCAN2, ZKSCAN3, ZKSCAN4, ZKSCAN8, ZMAT2, ZMAT3, ZMAT5, ZMIZ1, ZMIZ1-AS1, ZMIZ2, ZMPSTE24, ZMYM4, ZMYM5, ZMYM6, ZMYND10, ZMYND15, ZNF10,
ZNF100, ZNF101, ZNF106, ZNF112, ZNF133, ZNF134, ZNF142, ZNF143, ZNF143-AS1, ZNF146, ZNF148, ZNF155, ZNF16, ZNF165, ZNF169, ZNF17, ZNF174, ZNF18, ZNF180, ZNF182, ZNF184, ZNF185, ZNF189, ZNF19, ZNF195,
ZNF2, ZNF20, ZNF200, ZNF205, ZNF207, ZNF212, ZNF213-AS1, ZNF217, ZNF221, ZNF223, ZNF224, ZNF225, ZNF225-AS1, ZNF226, ZNF227, ZNF23, ZNF232, ZNF232-AS1, ZNF233, ZNF234, ZNF235, ZNF236-DT, ZNF248, ZNF25, ZNF25-DT,
ZNF250, ZNF251, ZNF252P, ZNF252P-AS1, ZNF253, ZNF256, ZNF26, ZNF263, ZNF264, ZNF266, ZNF268, ZNF271P, ZNF277, ZNF280A, ZNF280C, ZNF280D, ZNF281, ZNF282, ZNF283, ZNF284, ZNF286A, ZNF292, ZNF296, ZNF3, ZNF30,
ZNF300, ZNF304, ZNF316, ZNF317, ZNF318, ZNF319, ZNF321P, ZNF324B, ZNF329, ZNF331, ZNF333, ZNF335, ZNF337, ZNF337-AS1, ZNF33A, ZNF34, ZNF341, ZNF341-AS1, ZNF343, ZNF345, ZNF346, ZNF350, ZNF354A, ZNF354B, ZNF367,
ZNF37BP, ZNF383, ZNF385A, ZNF385C, ZNF391, ZNF394, ZNF395, ZNF396, ZNF397, ZNF398, ZNF408, ZNF410, ZNF416, ZNF417, ZNF419, ZNF426, ZNF426-DT, ZNF431, ZNF432, ZNF433, ZNF433-AS1, ZNF440, ZNF444, ZNF445, ZNF446,
ZNF45, ZNF451, ZNF460, ZNF460-AS1, ZNF461, ZNF473, ZNF48, ZNF484, ZNF487, ZNF490, ZNF491, ZNF496, ZNF500, ZNF501, ZNF503-AS1, ZNF510, ZNF512, ZNF514, ZNF519, ZNF524, ZNF526, ZNF527, ZNF528, ZNF528-AS1, ZNF529,
ZNF529-AS1, ZNF530, ZNF540, ZNF544, ZNF549, ZNF551, ZNF552, ZNF554, ZNF555, ZNF557, ZNF558, ZNF561, ZNF561-AS1, ZNF563, ZNF565, ZNF566, ZNF566-AS1, ZNF567, ZNF569, ZNF57, ZNF570, ZNF571, ZNF572, ZNF573, ZNF576,
ZNF579, ZNF580, ZNF581, ZNF582, ZNF582-DT, ZNF584, ZNF585A, ZNF589, ZNF593, ZNF596, ZNF597, ZNF598, ZNF600, ZNF605, ZNF606-AS1, ZNF607, ZNF609, ZNF611, ZNF613, ZNF614, ZNF615, ZNF619, ZNF620, ZNF621, ZNF622,
ZNF623, ZNF626, ZNF628, ZNF629, ZNF638, ZNF639, ZNF641, ZNF644, ZNF646, ZNF649, ZNF652, ZNF664, ZNF668, ZNF675, ZNF684, ZNF687, ZNF689, ZNF691, ZNF691-DT, ZNF692, ZNF692-DT, ZNF697, ZNF701, ZNF703, ZNF706,
ZNF709, ZNF721, ZNF74, ZNF746, ZNF747, ZNF76, ZNF764, ZNF766, ZNF767P, ZNF77, ZNF773, ZNF775, ZNF778, ZNF778-DT, ZNF780A, ZNF780B, ZNF781, ZNF782, ZNF787, ZNF789, ZNF79, ZNF790, ZNF791, ZNF800, ZNF805,
ZNF818P, ZNF821, ZNF827, ZNF83, ZNF833P, ZNF839, ZNF84, ZNF84-DT, ZNF843, ZNF844, ZNF853, ZNF862, ZNF865, ZNF875, ZNF878, ZNF892, ZNFX1, ZNG1A, ZNG1E, ZNG1F, ZNHIT2, ZNHIT3, ZNHIT6, ZNRD2, ZNRF1,
ZNRF2, ZNRF3, ZNRF3-AS1, ZRANB2, ZRANB2-DT, ZRANB3, ZSCAN12, ZSCAN16, ZSCAN16-AS1, ZSCAN22, ZSCAN25, ZSCAN30, ZSCAN32, ZSCAN5A, ZSCAN5A-AS1, ZSCAN9, ZSWIM3, ZSWIM4, ZSWIM6, ZSWIM7, ZSWIM9, ZUP1, ZW10, ZWILCH, ZXDC,
ZZEF1, ZZZ3
